Phenotype: increased cellular sulfide level
Species: Schizosaccharomyces pombe
Database: PomBase single-locus phenotype annotations
Description: A cell phenotype observed in the vegetative growth phase of the life cycle in which the amount of sulfide (S2-, also called acid labile sulfide) measured in a cell is higher than normal.
Identifier: FYPO:0001413
Synonyms: increased cellular acid labile sulfide level; increased cellular sulfide ion level; increased cellular sulfide level during vegetative growth; increased cellular sulphide level
Parent terms: is a increased level of substance in cell during vegetative growth; is a altered cellular sulfide level

Genes whose perturbation gives this phenotype (11):
- coq10 (ubiquinone-binding protein Coq10): coq10-L63A,W104A (amino_acid_mutation, Not assayed or wild type, Substance quantification) PMID:19120452; coq10-W104A (amino_acid_mutation, Not assayed or wild type, Substance quantification) PMID:19120452; coq10-L63A (amino_acid_mutation, Not assayed or wild type, Substance quantification) PMID:19120452; 1 more
- coq11 (ubiquinone biosynthesis protein Coq11): coq11delta (deletion, Substance quantification) PMID:37156397
- coq12 (NADH-dependent flavin oxidoreductase): coq12delta (deletion, Substance quantification) PMID:37156397
- coq3 (hexaprenyldihydroxybenzoate methyltransferase Coq3): coq3delta (deletion, Substance quantification) PMID:18808426
- coq7 (ubiquinone biosynthesis protein Coq7): coq7delta (deletion, Substance quantification) PMID:18808426
- coq8 (protein kinase COQ8): coq8delta (deletion, Substance quantification) PMID:19120452
- coq9 (ubiquinone biosynthesis protein Coq9): coq9delta (deletion, Substance quantification) PMID:24911838
- cyc1 (cytochrome c): cyc1delta (deletion, Substance quantification) PMID:18808426
- dps1 (decaprenyl diphosphate synthase subunit Dps1): dps1delta (deletion, Substance quantification) PMID:11092853
- hmt2 (sulfide-quinone oxidoreductase): hmt2-E396K (amino_acid_mutation, Not assayed or wild type, Enzyme assay data) PMID:10224084; hmt2delta (deletion, Substance quantification) PMID:18808426; hmt2delta (deletion, Substance quantification) PMID:11092853; 1 more
- ppt1 (para-hydroxybenzoate--polyprenyltransferase Ppt1): ppt1delta (deletion, Substance quantification) PMID:11092853
